Organism: Homo sapiens
Source: miEAA, miRPathDB GO Biological process mature

microRNAs (13):
hsa-miR-200c-3p, hsa-miR-376c-3p, hsa-miR-16-5p, hsa-miR-34a-5p, hsa-miR-155-3p, hsa-miR-21-5p, hsa-miR-200b-3p, hsa-miR-182-5p, hsa-miR-92a-1-5p, hsa-miR-296-5p, hsa-miR-200c-5p, hsa-miR-22-3p, hsa-miR-34a-3p

microRNA set: positive regulation of ubiquitin-protein transferase activity
